Organism: Caenorhabditis elegans
Source: Gene Ontology annotations
Aspect: cellular component
Evidence codes: IEA electronic annotation

Genes annotated directly (1):
- T24G10.2 (DM2 domain-containing protein): part of, IEA

GO term: RNA polymerase I upstream activating factor complex
A complex required for the transcription of rDNA by RNA polymerase I. In yeast the complex consists of Rrrn5p, Rrn9p, Rrn10p, histones H3 and H4, and Uaf30p.
Identifier: GO:0000500
Synonyms: RNA polymerase I upstream activation factor complex; UAF
Parent terms: is a RNA polymerase I transcription regulator complex
